Kinase: ROS1 (ROS proto-oncogene 1, receptor tyrosine kinase)
Species: Homo sapiens
Database: KEA3, BioGRID 2021 library
Content: binding partners from BioGRID

Interacting proteins (7):
FGFR4, GRB2, IKBKG, LACTB, PTPN11, PTPN6, VAV3
